GO term: tropane alkaloid biosynthetic process
Species: Arabidopsis thaliana
Database: Gene Ontology annotations
Description: The chemical reactions and pathways resulting in the breakdown of tropane alkaloids, compounds containing the 8-methyl-8-azabicyclo(3.2.1)octane ring system.
Identifier: GO:0009710
Synonyms: tropane alkaloid anabolism; tropane alkaloid biosynthesis; tropane alkaloid formation; tropane alkaloid synthesis
Parent terms: is a alkaloid biosynthetic process
Aspect: biological process
Evidence codes: IEA electronic annotation

Genes annotated directly: involved in, IEA (4):
AT1G59950 AT1G59960 AT5G01670 AT5G62420
